15505275-SuppTable4
Homo sapiens, Harmonizome dataset GeneSigDB Published Gene Signatures

Study: PMID:15505275
Link: http://genesigdb.org/genesigdb/signaturedetail.jsp?signatureId=15505275-SuppTable4
Set type: PubMedID
Association: gene-PubMedID associations by PubMedID of publication reporting gene signature
Measurement: association by data aggregation

Genes (104):
FN1, MYBL1, TMEM131L, ASMTL, TMEM187, FERMT2, SLC2A3, GGT1, MLLT11, CAVIN1, VEGFC, EBAG9, PGM1, ZCCHC24, DDR2, CELSR2, CIRBP, E2F2, RPL27, EMP3, EEF2, CCN2, CXCL12, COL3A1, TNK1,
CNOT4, STXBP1, ZEB1, TBL2, MYB, VPS13A, EIF3F, FMOD, PAFAH2, PMP22, RPS12, ACAA2, SPARC, TOP3A, CAV1, ACTA2, EEF1A1, PGAM4, SBSPON, RPL28, ITGB5, ARL6IP1, NPR3, BACH1, NAP1L3,
ZNF623, CYP2J2, PRKY, CFDP1, KIAA0753, POLA1, NFE2, PRKAR2B, PXDC1, TSPAN4, EIF1, MFAP4, SERPINE1, AGPAT2, LIFR, VIM, SERPINH1, PALLD, THBS2, HES2, MPZL2, DDX11, TLE2, TCF12, UBR4,
C6, SLC25A3, DTNB, MTFR1, RPS15A, GPD2, TPM1, EIF4G2, TUBA1A, COL16A1, RPS3A, KLK7, ZNF710, ERBB3, LY75, SARS1, SAMD4A, COX7A2, SHC1, HEG1, MYRIP, TIAL1, PAM, DEFB1, RNH1,
PDGFRB, COL6A2, ANXA5, ALDH3B2
